Organism: Bos taurus
Source: Gene Ontology annotations
Aspect: molecular function
Evidence codes: IEA electronic annotation; ISS sequence or structural similarity

Genes annotated directly (1):
- DHDH (dihydrodiol dehydrogenase): enables, IEA; ISS

GO term: galactose 1-dehydrogenase (NADP+) activity
Catalysis of the reaction: D-galactose + NADP+ = D-galactonolactone + NADPH.
Identifier: GO:0047910
Parent terms: is a oxidoreductase activity, acting on the CH-OH group of donors, NAD or NADP as acceptor
